decreased cell population growth on isoleucine nitrogen source
Schizosaccharomyces pombe, PomBase single-locus phenotype annotations

A vegetative cell population growth phenotype in which cell growth is decreased relative to normal in a medium containing L-isoleucine as the nitrogen source.

Identifier: FYPO:0009022
Synonyms: decreased vegetative cell growth on isoleucine nitrogen source
Parent terms: is a decreased vegetative cell population growth

Genes whose perturbation gives this phenotype (9):
- aal1 (ncRNA): aal1+ (wild_type, Overexpression, cell growth assay) PMID:34984977
- SPOM_SPNCRNA.177 (ncRNA): SPNCRNA.177+ (wild_type, Overexpression, cell growth assay) PMID:34984977
- SPOM_SPNCRNA.190 (ncRNA): SPNCRNA.190+ (wild_type, Overexpression, cell growth assay) PMID:34984977
- SPOM_SPNCRNA.282 (ncRNA): SPNCRNA.282+ (wild_type, Overexpression, cell growth assay) PMID:34984977
- SPOM_SPNCRNA.335 (ncRNA): SPNCRNA.335+ (wild_type, Overexpression, cell growth assay) PMID:34984977
- SPOM_SPNCRNA.737 (ncRNA): SPNCRNA.737+ (wild_type, Overexpression, cell growth assay) PMID:34984977
- SPOM_SPNCRNA.780 (ncRNA): SPNCRNA.780+ (wild_type, Overexpression, cell growth assay) PMID:34984977
- SPOM_SPNCRNA.79 (ncRNA): SPNCRNA.79+ (wild_type, Overexpression, cell growth assay) PMID:34984977
- SPOM_SPNCRNA.900 (ncRNA): SPNCRNA.900+ (wild_type, Overexpression, cell growth assay) PMID:34984977
